Disease: retinitis pigmentosa 97
Species: Mus musculus
Database: Alliance of Genome Resources disease annotations
Description: A retinitis pigmentosa characterized by onset of night blindness and visual field defects in the first decade of life, with later onset of reduced visual acuity that has material basis in heterozygous mutation in the VWA8 gene on chromosome 13q14.
Identifier: DOID:0061110
Synonyms: RP97
Parent terms: is a autosomal dominant disease; is a retinitis pigmentosa
Evidence codes: IEA electronic annotation

Associated genes (1):
- Vwa8 (von Willebrand factor A domain containing 8): implicated via orthology, IEA based on VWA8 (Hsa)
